Organism: Xenopus laevis
Source: Gene Ontology annotations
Aspect: molecular function
Evidence codes: IEA electronic annotation

Genes annotated directly (1):
- pgp.L (phosphoglycolate phosphatase L homeolog): enables, IEA

GO term: sn-glycerol 3-phosphatase activity
Catalysis of the reaction: H2O + sn-glycerol 3-phosphate = glycerol + phosphate.
Identifier: GO:0043136
Parent terms: is a phosphatase activity
